# Adenoma, Sweat Gland

Organism: Homo sapiens
Source: DisGeNET, all sources
Class: Neoplastic Process

Score below 0.1, mostly text-mined (10):
- CEACAM5 (CEA cell adhesion molecule 5)
- EWSR1 (EWS RNA binding protein 1)
- MME (membrane metalloendopeptidase)
- POU5F1 (POU class 5 homeobox 1)
- S100A6 (S100 calcium binding protein A6)
- VIM (vimentin)
- PAX8 (paired box 8)
- NAPSA (napsin A aspartic peptidase)
- CRTC3 (CREB regulated transcription coactivator 3)
- MAML2 (mastermind like transcriptional coactivator 2)

UMLS: C0019522
